7SK snRNP
Bos taurus, Gene Ontology annotations

A ribonucleoprotein complex that contains the 7SK snRNA. The 7SK snRNP plays a central role in RNA polymerase II elongation control by regulating the availability of active P-TEFb.

Identifier: GO:0120259
Synonyms: snRNP 7SK
Parent terms: is a small nuclear ribonucleoprotein complex
Aspect: cellular component
Evidence codes: IEA electronic annotation

Genes annotated directly (3):
- MEPCE (methylphosphate capping enzyme): part of, IEA
- HEXIM1 (HEXIM P-TEFb complex subunit 1): part of, IEA
- LARP7 (La ribonucleoprotein 7, transcriptional regulator): part of, IEA
